Organism: Mus musculus
Source: MSigDB 2026.2.Mm, GO cellular component

Members (321):
Pdpn, Ptprq, Pcdh15, Mapk8, Car2, Cd44, Baiap2, Ap2a1, Osbpl3, Clic4, Ceacam20, Cib2, Ptpn12, Flna, Ermn, Cubn, Pkhd1l1, Cxadr, Abi3, Grxcr1, Amn, Crb1, Cd24a, Myo1e, Cdc14a,
Cib1, Myo1a, Kitl, Pvalb, Tspear, Twf2, Anks4b, Vasp, Foxa1, Cdc42, Unc5c, Apbb1, Tmc1, Tm4sf19, Clrn2, Twf1, Tmc2, Scimp, Tbc1d10a, Cblif, Wdr1, Angpt1, Dbnl, Arf6, Myo1f,
Bin2, Ctnnb1, Gap43, Lpxn, Slc6a6, Actr3, Cbr1b, Slc4a7, Srcin1, Myo1g, Sh3pxd2b, Shtn1, Clca1, Atp8b1, Fscn2, Cdh23, Fscn1, Slc34a2, Spef1, Myo1h, Clrn1, Pls3, Def6, Lipc, Otop1,
Sdc3, Pdzk1, Nherf1, B4galt1, Nos1ap, Myo7a, Tenm2, Myo3a, Prom1, Dmd, Myo1b, Podxl, Palld, Icam2, 2900026A02Rik, Msn, Lcp1, Samd14, Ly6g6d, Hyal2, Epha4, App, Acp3, Syne2, Myo6,
Kif9, Fgf13, Ephb1, Calml4, Amn1, Fmr1, Dync2i2, Lrrc7, Stard10, Igf2bp1, Lyz2, Whrn, Pafah1b1, Utrn, Cdk5, Inppl1, Ppp1r9a, Elmod3, Iqgap2, Cttn, Ripor2, Pdzd7, Arhgef5, Cbr1, Pjvk,
Snap25, Cnp, Afap1l1, Ptprh, Itgb3, Cftr, Bpifa1, Mpp1, Kcnn3, Fmn2, Spn, Antxr1, Car9, Dync1h1, Flii, Dbn1, Lhfpl5, Akr1b1, Atp7a, Dock4, Bbs2, Stx4a, Gamt, Itgav, Ttyh1,
Acta1, Ctsl, Plekhg6, Tpm4, Ninj1, Nsf, Lrrk2, Calb1, Enpp7, Ube2k, Plec, Actc1, Fscn3, Phldb2, Piezo2, Scarb1, Strc, Slc10a2, Cfl1, Nlgn1, Espnl, Dag1, Ptprz1, Myo1c, Myo10,
Crp, Arl4c, Muc20, Slc26a2, Fermt3, Loxhd1, Amotl2, Fabp2, Gsn, Jam3, Slc27a4, Rapgef3, Slc7a5, Aqp5, Mcoln3, Rufy3, Dnm2, Cd2ap, Src, Cdhr2, Cyfip1, Vcl, Grxcr2, Enah, Slc7a11,
Actr2, Dcxr, Eps8, Washc1, Adgra2, Prom2, Homer2, Hnrnpk, Aoc3, Fgd4, Ccn5, Sis, Eps8l2, Fzd9, Fchsd2, Kcnj10, Myo5a, Vil1, Myo7b, Gpm6a, Actb, Sh3pxd2a, Abitram, Spata13, Ube2q1,
Dlg1, Dpep1, Akap5, Map2, Wwox, Pls1, Mttp, Erc1, Piezo1, Sh3gl1, Ngdn, Tek, Adgrv1, Coro1a, Abi2, Ocm, Ceacam16, Svil, Oxtr, Palm, Tbc1d10c, Slc7a8, Cd302, Itga3, Ceacam1,
Tns3, Calb2, Itga6, Nherf2, Abi1, Fzd3, Tprn, Muc4, Mtm1, Arhgef2, Exoc4, Espn, Scn8a, Slc38a4, Ppp1r9b, Actn2, Lyz1, Rhou, Rdx, Ift20, Myo15a, Pdgfa, Pdgfra, Adam8, Nfasc,
Clic5, Itgb1, Acta2, Erbb2, Nedd4, Myo9b, Arpc2, Atp6v1a, Triobp, Myo1d, Kptn, Tgfb1, Dock5, Adcy6, Tpm3, Minar2, Fat1, Tiam2, Nf2, Atp6v1e1, Zswim6, Atp6v1b2, Ush1c, Atp6v1b1, Scin,
Cdhr5, Tubb3, Vcam1, Ush2a, Rhoc, Kif13b, Farp1, Myo3b, Trpv4, Eps8l1, Asap1, Ezr, Actg2, Cdh1, Osbpl2, Ankrd24, Vezt, Muc17, Dnali1, Arap1, Morn4

Gene set: GOCC_ACTIN_BASED_CELL_PROJECTION
actin-based cell projection
Exact source: GO:0098858
